Organism: Canis lupus familiaris
Source: Gene Ontology annotations
Aspect: molecular function
Evidence codes: IBA biological aspect of ancestor; IEA electronic annotation

Genes annotated directly (2):
- DEGS1 (delta 4-desaturase, sphingolipid 1): enables, IEA; IBA
- DEGS2 (delta 4-desaturase, sphingolipid 2): enables, IEA

GO term: sphingolipid delta-4 desaturase activity
Catalysis of the reaction: an N-acylsphinganine + 2 Fe(II)-[cytochrome b5] + O2 + 2 H+ = an N-acylsphing-4-enine + 2 Fe(III)-[cytochrome b5] + 2 H2O.
Identifier: GO:0042284
Synonyms: delta-4 sphingolipid desaturase activity
Parent terms: is a oxidoreductase activity, acting on paired donors, with oxidation of a pair of donors resulting in the reduction of molecular oxygen to two molecules of water
